cellular response to cAMP
Sus scrofa, Gene Ontology annotations

Any process that results in a change in state or activity of a cell (in terms of movement, secretion, enzyme production, gene expression, etc.) as a result of a cAMP (cyclic AMP, adenosine 3',5'-cyclophosphate) stimulus.

Identifier: GO:0071320
Synonyms: cellular response to 3',5' cAMP; cellular response to 3',5'-cAMP; cellular response to adenosine 3',5'-cyclophosphate; cellular response to cyclic AMP
Parent terms: is a response to cAMP; is a cellular response to nitrogen compound; is a cellular response to oxygen-containing compound
Aspect: biological process
Evidence codes: IBA biological aspect of ancestor; IEA electronic annotation; ISS sequence or structural similarity

Genes annotated directly (6):
- CRTC1 (CREB regulated transcription coactivator 1): involved in, IBA
- CRTC2 (CREB regulated transcription coactivator 2): involved in, IBA
- AQP1 (aquaporin 1): involved in, IEA; ISS
- CRTC3 (CREB regulated transcription coactivator 3): involved in, IBA
- RAP1A (RAP1A, member of RAS oncogene family): involved in, IBA; IEA
- CFTR (CF transmembrane conductance regulator): involved in, IEA; ISS

Genes annotated directly: involved in, IEA (17):
HCN1, AQP8, DMTN, AKAP9, KCNE1, AKAP6, RAPGEF2, HCN3, ITPR2, AHR, CRHBP, RAPGEF3, WT1, KCNQ1, SLC26A3, HCN4, HCN2
